microRNA set: CGUUGGC
Species: Homo sapiens
Database: miEAA, miRBase Seed family mature

microRNAs (1):
hsa-miR-1306-3p
